Gene set: somatic hypermutation of immunoglobulin genes
Species: Homo sapiens
Database: Harmonizome dataset GO Biological Process Annotations
Description: Mutations occurring somatically that result in amino acid changes in the rearranged V regions of immunoglobulins. (Gene Ontology, GO_0016446)
Link: http://amigo.geneontology.org/amigo/term/GO:0016446
Set type: biological process
Association: gene-biological process associations from curated gene annotations
Measurement: association by literature curation

Genes (11):
PMS2, NUGGC, MLH1, MSH6, AICDA, POLQ, EXO1, POLL, POLM, UNG, MSH2
